Organism: Homo sapiens
Source: DisGeNET, all sources
Class: Congenital Abnormality

Score 0.3 or more (1):
- ADAR (adenosine deaminase RNA specific)

Score 0.1 to 0.3 (1):
- ADA (adenosine deaminase)

Score below 0.1, mostly text-mined (20):
- DVL1P1 (dishevelled segment polarity protein 1 pseudogene 1)
- SASH1 (SAM and SH3 domain containing 1)
- ABL1 (ABL proto-oncogene 1, non-receptor tyrosine kinase)
- ANPEP (alanyl aminopeptidase, membrane)
- APCS (amyloid P component, serum)
- ACE (angiotensin I converting enzyme)
- TOR1A (torsin family 1 member A)
- GRB2 (growth factor receptor bound protein 2)
- HTR2C (5-hydroxytryptamine receptor 2C)
- SH2D1A (SH2 domain containing 1A)
- ROBO1 (roundabout guidance receptor 1)
- ROBO2 (roundabout guidance receptor 2)
- ELP1 (elongator acetyltransferase complex subunit 1)
- BAG3 (BAG cochaperone 3)
- CTR9 (CTR9 component of Paf1/RNA polymerase II complex)
- CHAF1A (chromatin assembly factor 1 subunit A)
- RAB3GAP2 (RAB3 GTPase activating non-catalytic protein subunit 2)
- PIK3R4 (phosphoinositide-3-kinase regulatory subunit 4)
- COL18A1 (collagen type XVIII alpha 1 chain)
- ARSH (arylsulfatase family member H)

Disease: Symmetrical dyschromatosis of extremities
UMLS: C0406775
